# YTHDF3-AS1

Organism: Homo sapiens
Source: miEAA, NPInter mature

microRNAs (58):
- hsa-miR-30d-3p
- hsa-miR-196b-3p
- hsa-miR-539-3p
- hsa-miR-892c-3p
- hsa-miR-302e
- hsa-miR-23b-3p
- hsa-miR-302d-3p
- hsa-miR-520b-3p
- hsa-miR-874-3p
- hsa-miR-3064-3p
- hsa-miR-4676-3p
- hsa-miR-520e-3p
- hsa-miR-526b-3p
- hsa-miR-452-3p
- hsa-miR-4319
- hsa-miR-1271-3p
- hsa-miR-214-5p
- hsa-miR-219a-5p
- hsa-miR-23a-3p
- hsa-miR-106b-3p
- hsa-miR-30e-3p
- hsa-miR-485-3p
- hsa-miR-520f-3p
- hsa-miR-130a-3p
- hsa-miR-665
- hsa-miR-6884-5p
- hsa-miR-302b-3p
- hsa-miR-93-3p
- hsa-miR-373-3p
- hsa-miR-519d-3p
- hsa-miR-22-3p
- hsa-miR-125a-3p
- hsa-miR-520c-3p
- hsa-miR-520d-5p
- hsa-miR-212-5p
- hsa-miR-371a-3p
- hsa-miR-106a-3p
- hsa-miR-125b-5p
- hsa-miR-500b-5p
- hsa-miR-495-3p
- hsa-miR-582-3p
- hsa-miR-4782-5p
- hsa-miR-1197
- hsa-miR-372-3p
- hsa-miR-296-3p
- hsa-miR-520a-5p
- hsa-miR-23c
- hsa-miR-5688
- hsa-miR-302a-3p
- hsa-miR-182-3p
- hsa-miR-135b-5p
- hsa-miR-532-3p
- hsa-miR-20b-3p
- hsa-miR-299-3p
- hsa-miR-362-5p
- hsa-miR-340-5p
- hsa-miR-9-5p
- hsa-miR-96-5p
